# myosin II binding

Organism: Homo sapiens
Source: Gene Ontology annotations
Aspect: molecular function
Evidence codes: IBA biological aspect of ancestor; IEA electronic annotation; IPI physical interaction; ISS sequence or structural similarity; NAS non-traceable author statement

Binding to a class II myosin, any member of the class of 'conventional' double-headed myosins that includes muscle myosin.

Genes annotated directly (5):
- GCSAM (germinal center associated signaling and motility): enables, IPI with MYH2 PMID:17823310
- GSN (gelsolin): enables, IPI with UniProtKB:Q8VDD5 PMID:23325791
- SHROOM1 (shroom family member 1): enables, IEA; ISS PMID:16684770
- SHROOM4 (shroom family member 4): enables, ISS; IEA
- TRIOBP (TRIO and F-actin binding protein): enables, NAS PMID:11148140

Genes annotated directly: enables, IBA (4):
- LLGL1 (LLGL scribble cell polarity complex component 1)
- LLGL2 (LLGL scribble cell polarity complex component 2)
- STXBP5 (syntaxin binding protein 5)
- STXBP5L (syntaxin binding protein 5L)

Further genes annotated to more specific terms (3):
- MYL3 (myosin light chain 3)
- LIMCH1 (LIM and calponin homology domains 1)
- MYL4 (myosin light chain 4)

Identifier: GO:0045159
Parent terms: is a myosin binding
Child terms with annotated genes: myosin II heavy chain binding (3)
